positive regulation of Fc-gamma receptor signaling pathway involved in phagocytosis (GO:1905451)
Homo sapiens, miEAA, GO Annotations indirect mature

microRNAs (71):
- hsa-miR-511-3p
- hsa-miR-3158-3p
- hsa-miR-548c-3p
- hsa-miR-376a-5p
- hsa-miR-4464
- hsa-miR-195-5p
- hsa-miR-28-5p
- hsa-miR-4296
- hsa-miR-6721-5p
- hsa-miR-6768-5p
- hsa-miR-155-5p
- hsa-miR-6132
- hsa-miR-32-5p
- hsa-miR-15a-5p
- hsa-miR-3688-5p
- hsa-miR-449a
- hsa-miR-34a-5p
- hsa-miR-597-5p
- hsa-miR-190b-5p
- hsa-miR-92b-3p
- hsa-miR-4748
- hsa-miR-92a-3p
- hsa-miR-449b-5p
- hsa-miR-6501-3p
- hsa-miR-670-3p
- hsa-miR-6510-5p
- hsa-miR-4322
- hsa-miR-190a-5p
- hsa-miR-335-5p
- hsa-miR-376a-2-5p
- hsa-miR-708-5p
- hsa-miR-505-3p
- hsa-miR-26b-5p
- hsa-miR-4280
- hsa-miR-4266
- hsa-miR-548au-3p
- hsa-miR-31-5p
- hsa-miR-4265
- hsa-miR-3149
- hsa-miR-891a-3p
- hsa-miR-3198
- hsa-miR-27b-5p
- hsa-miR-1303
- hsa-miR-34c-5p
- hsa-miR-190a-3p
- hsa-miR-122b-5p
- hsa-miR-936
- hsa-miR-27a-5p
- hsa-miR-5011-5p
- hsa-miR-142-3p
- hsa-miR-7106-3p
- hsa-miR-299-3p
- hsa-miR-15b-5p
- hsa-miR-6516-3p
- hsa-miR-5007-5p
- hsa-miR-3139
- hsa-miR-2278
- hsa-miR-16-5p
- hsa-miR-627-3p
- hsa-miR-4672
- hsa-miR-328-3p
- hsa-miR-4653-3p
- hsa-miR-4309
- hsa-miR-124-3p
- hsa-miR-375-3p
- hsa-miR-6836-5p
- hsa-miR-4789-5p
- hsa-miR-205-5p
- hsa-miR-1238-3p
- hsa-miR-592
- hsa-miR-1277-5p
